Organism: Homo sapiens
Source: ChEA3 tissue library, cervix
Content: genes co-expressed with the factor in samples of this tissue

Co-expressed genes (300):
SOD3, PTGDS, SCN5A, COL18A1, ADAMTS2, ZDHHC1, IGFBP5, HIC1, VCAM1, COL13A1, TNXB, ITPKB, PTK7, AL513122.2, EPHB3, MXRA5, LRP1, CYP7B1, LIMD2, SCARF2, COL1A1, TRPV4, COL6A1, COL6A2, PDGFRB,
TAFA5, DMRT2, FGFR1, TAMALIN, MFGE8, SLC22A17, HLA-E, TSPAN9, BGN, IGLC2, SHC2, IGHA2, TNS1, H6PD, THBS2, UBA7, IGHV4-39, IGHV3-23, AEBP1, NFATC1, IGLV1-40, IGHV3-33, RP11-120K18.3, IGHV3-49, ZAP70,
IGLV3-19, AKR1E2, IGHV4-59, ACSS1, SLC17A9, TAGLN, IGLV2-14, IGLV1-44, IL34, CD5, IGHV3-7, IGHV2-5, IGHV4-34, MAF, CRISPLD2, IGHG1, TRBJ1-6, ZNF516, APOE, LAYN, IGHV3-21, XAGE1A, SPSB1, TRIB2, ISLR,
ARHGAP31, KDR, IGHV3-63, TRBJ1-5, IGHV3-13, IGLV1-47, IGHJ3P, IGLV3-21, IGHV3-15, IGHV1-58, FOXO1, AC233755.2, CPNE5, VWA1, RP11-1094M14.8, IGDCC4, IGHV3-48, IGLV7-43, RP11-294C11.2, IGKV3-20, COL8A2, PPP1R16B, HBA2, IGLV2-11, GPR15,
IGHV3-74, FCGBP, FLNC, TNFSF12, ADRA2C, IGHV3-73, TRBV5-1, TRAJ29, AC233755.1, IGHV4-28, IGHV4-55, IGHV3-62, HS3ST4, TOLLIP, TRANK1, PPEF2, IGHV1-18, PDLIM4, TBC1D1, IRS1, ADAM33, IGHV1-69-2, ECM1, IGLV3-25, TRBJ1-4,
CALB2, VANGL2, IGLJ3, MDGA1, STAB1, NYNRIN, C11orf96, IGLV2-23, IGHV3-11, IGHV6-1, NBL1, MICAL1, COL6A3, TNFRSF14, ESR1, ADAMTS12, ACP5, HAPLN3, CLIP2, IGHV3-60, NTRK2, ZNF532, PLLP, ACVRL1, GAS7,
C2CD4B, GFRA2, IGLV3-27, IGFBP2, EPHB6, IGKV2-28, SDK1, PLTP, IGHV3-6, IGHV3-72, RP11-478C6.1, GPR174, LRIG1, IGKV3-15, IGLV3-1, IGKV2-24, C1QC, GSN, NOTCH3, DLC1, PRELP, SPARCL1, LOXL1, IGHV3-30, C1R,
MAGEL2, ROBO3, ESAM, H3C11, IGHV3-53, IGHA1, ENPP7P12, PTX3, BNIP3P27, IGLV1-36, ITM2C, CD3E, DIP2C, IGKV1-8, IGLV8-61, MDK, ADAMTS4, FOSL2, MGAT1, MXRA5Y, IGHG2, DTX3, ENC1, GIMAP1-GIMAP5, STAT2,
MMP14, TRAJ38, DUOX1, SYNDIG1, KRT15, LCN6, IGHV4-61, ANXA6, COL16A1, IGLV2-8, EFS, SERPING1, APBB1, IGKV2-29, IGLV5-45, LLNLF-176F2.1, CD81, FMOD, SYNPO2, IGLV4-69, SERPINF1, NFATC4, NFASC, THY1, ABR,
C1QTNF5, B4GALNT3, IGLL5, CSF3, IGHV5-51, IGLV1-51, TRIM8, PML, IGHV1-24, PTP4A3, CPXM1, IGHJ2, NRSN1, ABI3BP, PHC2, EGFL6, IGLC1, CASZ1, LRP10, IGHJ1, IGHJ2P, EMILIN1, DCHS1, SFRP4, TRBJ2-7,
H4C13, MMP11, ZSCAN18, MRC2, TRBV18, SIGLEC1, PCDHGB2, ADAM8, FZD7, MXRA8, SLC7A8, IGHV3OR16-8, PLXNB3, IGKV6D-21, ABCA13, IGHV1OR15-9, CTDSP2, RBM24, CX3CL1, AL049829.1, TNC, IGHV1OR15-2, SULF1, GIMAP3P, CTSB,
OR2I1, DDAH2, CSDC2, PLEKHG5, TNFRSF18, DUOXA1, ZNF704, IGHJ4, IGHV1-46, RFTN1, IGLV6-57, MYO1D, TRBV5-4, IGKV3D-20, TRAJ19, IGHV1-14, TRAJ6, MVB12B, HCG4P11, BOC, IGKV3-11, GRAP2, IGLV3-10, SPOCK2, TRBV19

Transcription factor: EBF4 (EBF transcription factor 4)
